# PMC3045854__F1

Organism: Homo sapiens
Source: Harmonizome dataset PFOCR Pathway Figure Associations 2024
Set type: pathway
Association: protein-pathway associations extracted from figures in published literature
Measurement: association by literature curation

Memory genes identified in model systems overlap with genes identified in human mental retardation (Pathway Figure Optical Character Recognition, )

Genes (11):
- CPE (carboxypeptidase E)
- EGF (epidermal growth factor)
- GRB2 (growth factor receptor bound protein 2)
- MTOR (mechanistic target of rapamycin kinase)
- NEB (nebulin)
- NF1 (neurofibromin 1)
- OPHN1 (oligophrenin 1)
- RHO (rhodopsin)
- TGFA (transforming growth factor alpha)
- TSC1 (TSC complex subunit 1)
- TSC2 (TSC complex subunit 2)

Study: PMC3045854
Link: https://pfocr.wikipathways.org/figures/PMC3045854__F1.html
